Kinase: PKN1 (protein kinase N1)
Species: Homo sapiens
Database: KEA3, Cheng.KSIN library
Content: kinase-substrate interactions compiled by Cheng and colleagues

Substrates (16):
- PPP2R5D (protein phosphatase 2 regulatory subunit B'delta)
- HDAC9 (histone deacetylase 9)
- HCLS1 (hematopoietic cell-specific Lyn substrate 1)
- HDAC5 (histone deacetylase 5)
- TBC1D22A (TBC1 domain family member 22A)
- RUVBL2 (RuvB like AAA ATPase 2)
- MAPT (microtubule associated protein tau)
- MBNL3 (muscleblind like splicing regulator 3)
- CLIP1 (CAP-Gly domain containing linker protein 1)
- HLCS (holocarboxylase synthetase)
- YWHAH (tyrosine 3-monooxygenase/tryptophan 5-monooxygenase activation protein eta)
- EIF4B (eukaryotic translation initiation factor 4B)
- ASAP3 (ArfGAP with SH3 domain, ankyrin repeat and PH domain 3)
- H3C1 (H3 clustered histone 1)
- EGFR (epidermal growth factor receptor)
- CSRP3 (cysteine and glycine rich protein 3)
